Organism: Homo sapiens
Source: Harmonizome dataset PFOCR Pathway Figure Associations 2023
Set type: pathway

Genes (7):
IL15, IL2, IL21, IL4, IL7, IL9, JAK1

Gene list: PMC1766780__F2
Cytokine signalling and the pathogenesis of severe combined immunodeficiency (SCID) (Pathway Figure Optical Character Recognition, )
Study: PMC1766780
Link: https://pfocr.wikipathways.org/figures/PMC1766780__F2.html
